Coloboma of eye lens
Homo sapiens, Enrichr library Rare Diseases AutoRIF Gene Lists

Set type: genes associated with a disease
Resource: https://amp.pharm.mssm.edu/geneshot/

Genes (73):
- ABO (ABO, alpha 1-3-N-acetylgalactosaminyltransferase and alpha 1-3-galactosyltransferase)
- ACVR1 (activin A receptor type 1)
- ADAMTSL4 (ADAMTS like 4)
- ARC (activity regulated cytoskeleton associated protein)
- ASPH (aspartate beta-hydroxylase)
- AXIN2 (axin 2)
- BAX (BCL2 associated X, apoptosis regulator)
- BCOR (BCL6 corepressor)
- BMP4 (bone morphogenetic protein 4)
- BMP7 (bone morphogenetic protein 7)
- BMPR1A (bone morphogenetic protein receptor type 1A)
- CDH7 (cadherin 7)
- CDON (cell adhesion associated, oncogene regulated)
- CHAT (choline O-acetyltransferase)
- CHD7 (chromodomain helicase DNA binding protein 7)
- CIMAP3 (ciliary microtubule associated protein 3)
- COL2A1 (collagen type II alpha 1 chain)
- CRYAA (crystallin alpha A)
- DKK1 (dickkopf Wnt signaling pathway inhibitor 1)
- EP300 (EP300 lysine acetyltransferase)
- ERG (ETS transcription factor ERG)
- F2 (coagulation factor II, thrombin)
- F3 (coagulation factor III, tissue factor)
- FBN1 (fibrillin 1)
- FBN2 (fibrillin 2)
- GALT (galactose-1-phosphate uridylyltransferase)
- GFAP (glial fibrillary acidic protein)
- GJA8 (gap junction protein alpha 8)
- GLI3 (GLI family zinc finger 3)
- HMX1 (H6 family homeobox 1)
- IPO13 (importin 13)
- LRP6 (LDL receptor related protein 6)
- MAB21L2 (mab-21 like 2)
- MAF (MAF bZIP transcription factor)
- MAPK8 (mitogen-activated protein kinase 8)
- MEIS2 (Meis homeobox 2)
- NRL (neural retina leucine zipper)
- OLFM2 (olfactomedin 2)
- PAFAH1B1 (platelet activating factor acetylhydrolase 1b regulatory subunit 1)
- PAM (peptidylglycine alpha-amidating monooxygenase)
- PAX2 (paired box 2)
- PAX6 (paired box 6)
- PDGFRB (platelet derived growth factor receptor beta)
- PITX2 (paired like homeodomain 2)
- POLE (DNA polymerase epsilon, catalytic subunit)
- PORCN (porcupine O-acyltransferase)
- POU4F1 (POU class 4 homeobox 1)
- PTCH2 (patched 2)
- RD3 (RD3 regulator of GUCY2D)
- RING1 (ring finger protein 1)
- RPE (ribulose-5-phosphate-3-epimerase)
- RYBP (RING1 and YY1 binding protein)
- SALL4 (spalt like transcription factor 4)
- SFRP2 (secreted frizzled related protein 2)
- SHH (sonic hedgehog signaling molecule)
- SIX3 (SIX homeobox 3)
- SKI (SKI proto-oncogene)
- SMAD7 (SMAD family member 7)
- SMS (spermine synthase)
- SOX11 (SRY-box transcription factor 11)
- SOX2 (SRY-box transcription factor 2)
- STAR (steroidogenic acute regulatory protein)
- TBX5 (T-box transcription factor 5)
- TFAP2A (transcription factor AP-2 alpha)
- TFAP2C (transcription factor AP-2 gamma)
- TMX3 (thioredoxin related transmembrane protein 3)
- VAX1 (ventral anterior homeobox 1)
- VAX2 (ventral anterior homeobox 2)
- WLS (Wnt ligand secretion mediator)
- WT1 (WT1 transcription factor)
- YWHAE (tyrosine 3-monooxygenase/tryptophan 5-monooxygenase activation protein epsilon)
- YY1 (YY1 transcription factor)
- ZEB2 (zinc finger E-box binding homeobox 2)
